Organism: Macaca mulatta
Source: Gene Ontology annotations
Aspect: biological process
Evidence codes: IBA biological aspect of ancestor; IEA electronic annotation; ISS sequence or structural similarity

Genes annotated directly (4):
- VIL1 (villin 1): involved in, IBA; IEA
- SCIN (scinderin): involved in, IBA; IEA
- FMNL1 (formin like 1): involved in, IEA
- GSN (gelsolin): involved in, IEA; IBA; ISS

Genes annotated directly: involved in, IBA (7):
- VILL (villin like)
- LOC695267 (supervillin)
- FLII (FLII actin remodeling protein)
- CFL2 (cofilin 2)
- DSTN (destrin, actin depolymerizing factor)
- CAPG (capping actin protein, gelsolin like)
- AVIL (advillin)

Further genes annotated to more specific terms (2):
GMFB, GMFG

GO term: actin filament severing
The process in which an actin filament is broken down into smaller filaments.
Identifier: GO:0051014
Synonyms: F-actin severing
Parent terms: is a actin filament-based process
Child terms with annotated genes: actin filament debranching (2)
